GO term: neurotransmitter loading into synaptic vesicle
Species: Gallus gallus
Database: Gene Ontology annotations
Description: The active transport of neurotransmitters into a synaptic vesicle. This import is fuelled by an electrochemical gradient across the vesicle membrane, established by the action of proton pumps.
Identifier: GO:0098700
Synonyms: neurotransmitter import into synaptic vesicle; neurotransmitter uptake into synaptic vesicle; synaptic vesicle neurotransmitter loading
Parent terms: is a neurotransmitter transport; is a establishment of localization in cell; part of synaptic vesicle cycle
Child terms with annotated genes: aminergic neurotransmitter loading into synaptic vesicle (2)
Aspect: biological process
Evidence codes: IBA biological aspect of ancestor; IEA electronic annotation

Genes annotated directly (4):
- SLC17A5 (solute carrier family 17 member 5): involved in, IEA
- SLC17A8 (solute carrier family 17 member 8): involved in, IBA; IEA
- SLC18A2 (solute carrier family 18 member A2): involved in, IEA
- SLC32A1 (solute carrier family 32 member 1): involved in, IBA

Further genes annotated to more specific terms (1):
- A0A8V0Z2H4
